HSFC1 (AT3G24520) (part 1 of 2)
Arabidopsis thaliana, AGRIS AtRegNet

DAP-seq targets, PMID 27203113 (4164):
5PTASE11, A/N-InvC, A7, AAE1, AAE16, AAO2, AAP3, AAP4, AAP8, AAPT1, AAPT2, AARE, ABC1, ABCA4, ABCA5, ABCB19, ABCB20, ABCB21, ABCB3, ABCC1, ABCC10, ABCC13, ABCC14, ABCC4, ABCG12,
ABCG14, ABCG21, ABCG26, ABCG30, ABCG31, ABCG39, ABCG8, ABI1, ABI2, ABIL1, ABO1, ABR1, ACA2, ACA5, ACBP5, ACD5, ACHT4, ACI1, ACOS5, ACR10, ACS, ACS2, ACS6, ACS7, ACT2,
ACT3, ACT7, ADF5, ADH1, ADK1, AFB4, AFH1, AFH14, AFO, AFR, AGAL1, AGD13, AGD8, AGF1, AGL20, AGL44, AGL61, AGL62, AGL67, AGL8, AGL94, AGL96, AGO1, AGO10, AGO2,
AGO6, AGP15, AGP18, AGP21, AGP27, AGP41, AGT2, AHA10, AHG1, AIP3, AIR3, AKR2, AKR4C11, AKR4C8, AL3, ALA1, AlaAT1, ALD1, ALDH3F1, ALDH3I1, ALF5, ALG3, ALIS5, ALMT12, ALMT9,
ALPHA DOX2, ALY3, AMK2, AMSH1, AMT1;2, AN3, ANAC026, ANK, ANL2, ANNAT8, AO1, AOC4, AOP1, AP19, APA1, APC3, APD1, APK3, APM1, APR3, APS2, APT5, APX2, AR192, AR791,
ARABIDILLO-2, ARASP, ARC3, ARC5, ARCK1, ARF10, ARF1A1C, ARF20, ARF6, ARFA1E, ARFB1B, ARFB1C, ARGAH1, ARGOS, ARI1, ARO3, ARO4, ARP6, ARR4, ASE1, ASG1, ASG4, ASL15, ASP1, AST91,
ASY1, ASY3, AT-HSFA7B, AT-HSFB2B, AT1G01115, AT1G01240, AT1G01260, AT1G01270, AT1G01320, AT1G01450, AT1G01830, AT1G01910, AT1G01980, AT1G02270, AT1G02290, AT1G02410, AT1G02420, AT1G02470, AT1G02890, AT1G02952, AT1G02990, AT1G03010, AT1G03022, AT1G03070, AT1G03140,
AT1G03150, AT1G03580, AT1G03660, AT1G03740, AT1G03935, AT1G04210, AT1G04300, AT1G04390, AT1G04470, AT1G04570, AT1G04645, AT1G04684, AT1G04778, AT1G04790, AT1G04890, AT1G05085, AT1G05090, AT1G05120, AT1G05140, AT1G05170, AT1G05440, AT1G05640, AT1G05650, AT1G05700, AT1G05710,
AT1G05785, AT1G05840, AT1G05870, AT1G05925, AT1G05950, AT1G06120, AT1G06149, AT1G06500, AT1G06560, AT1G06590, AT1G06690, AT1G06720, AT1G06760, AT1G06923, AT1G06980, AT1G07220, AT1G07400, AT1G07480, AT1G07830, AT1G07840, AT1G07850, AT1G08040, AT1G08210, AT1G08440, AT1G08610,
AT1G08890, AT1G08910, AT1G09010, AT1G09040, AT1G09060, AT1G09160, AT1G09230, AT1G09320, AT1G09421, AT1G09575, AT1G09690, AT1G09935, AT1G09995, AT1G10050, AT1G10090, AT1G10140, AT1G10150, AT1G10220, AT1G10320, AT1G10380, AT1G10417, AT1G10490, AT1G10640, AT1G10650, AT1G10865,
AT1G10880, AT1G11060, AT1G11070, AT1G11100, AT1G11200, AT1G11320, AT1G11730, AT1G11880, AT1G11990, AT1G12244, AT1G12330, AT1G12800, AT1G13195, AT1G13200, AT1G13310, AT1G13340, AT1G13360, AT1G13550, AT1G13605, AT1G13610, AT1G13640, AT1G13755, AT1G13820, AT1G13850, AT1G13940,
AT1G13990, AT1G14120, AT1G14200, AT1G14310, AT1G14600, AT1G14680, AT1G14910, AT1G15060, AT1G15200, AT1G15290, AT1G15320, AT1G15410, AT1G15490, AT1G15610, AT1G15970, AT1G16020, AT1G16040, AT1G16230, AT1G16635, AT1G16700, AT1G16800, AT1G16840, AT1G17495, AT1G17820, AT1G17830,
AT1G17970, AT1G18160, AT1G18265, AT1G18270, AT1G18410, AT1G18420, AT1G18460, AT1G18700, AT1G18820, AT1G18871, AT1G18910, AT1G19025, AT1G19030, AT1G19110, AT1G19170, AT1G19210, AT1G19230, AT1G19240, AT1G19450, AT1G19600, AT1G19660, AT1G19710, AT1G19715, AT1G19835, AT1G19880,
AT1G20030, AT1G20120, AT1G20430, AT1G20540, AT1G20680, AT1G20730, AT1G20820, AT1G20870, AT1G21060, AT1G21280, AT1G21327, AT1G21330, AT1G21350, AT1G21470, AT1G21475, AT1G21528, AT1G21529, AT1G21550, AT1G21580, AT1G21722, AT1G21920, AT1G21930, AT1G22040, AT1G22060, AT1G22110,
AT1G22180, AT1G22250, AT1G22510, AT1G22570, AT1G22700, AT1G22767, AT1G22930, AT1G22970, AT1G23160, AT1G23200, AT1G23390, AT1G23500, AT1G23700, AT1G23790, AT1G24265, AT1G24267, AT1G24330, AT1G24420, AT1G24580, AT1G24733, AT1G25260, AT1G26090, AT1G26140, AT1G26270, AT1G26300,
AT1G26370, AT1G26510, AT1G26660, AT1G26690, AT1G26750, AT1G26800, AT1G26900, AT1G27040, AT1G27090, AT1G27110, AT1G27150, AT1G27180, AT1G27300, AT1G27470, AT1G27580, AT1G27671, AT1G27690, AT1G27695, AT1G27752, AT1G27900, AT1G28020, AT1G28030, AT1G28080, AT1G28395, AT1G28530,
AT1G28610, AT1G28700, AT1G29025, AT1G29030, AT1G29220, AT1G29475, AT1G29480, AT1G29580, AT1G29630, AT1G29650, AT1G29760, AT1G29770, AT1G29820, AT1G29880, AT1G30070, AT1G30150, AT1G30200, AT1G30240, AT1G30470, AT1G30680, AT1G30710, AT1G30760, AT1G30800, AT1G30930, AT1G30940,
AT1G30960, AT1G31050, AT1G31080, AT1G31130, AT1G31270, AT1G31300, AT1G31335, AT1G31370, AT1G31450, AT1G31485, AT1G31540, AT1G31660, AT1G31780, AT1G31935, AT1G32040, AT1G32172, AT1G32225, AT1G32460, AT1G32585, AT1G32630, AT1G32670, AT1G32700, AT1G32730, AT1G32740, AT1G32820,
AT1G32920, AT1G32930, AT1G32950, AT1G33180, AT1G33230, AT1G33265, AT1G33360, AT1G33500, AT1G33530, AT1G33590, AT1G33600, AT1G33830, AT1G33910, AT1G34200, AT1G34420, AT1G34440, AT1G34470, AT1G34510, AT1G34545, AT1G34575, AT1G34660, AT1G35120, AT1G35340, AT1G35370, AT1G35375,
AT1G35410, AT1G35420, AT1G35435, AT1G35630, AT1G35660, AT1G35820, AT1G36070, AT1G36185, AT1G36210, AT1G36230, AT1G36395, AT1G36520, AT1G36750, AT1G36980, AT1G37045, AT1G37120, AT1G37275, AT1G38790, AT1G40101, AT1G41820, AT1G41827, AT1G42090, AT1G42150, AT1G42160, AT1G42430,
AT1G42470, AT1G42480, AT1G42530, AT1G42590, AT1G42655, AT1G43010, AT1G43030, AT1G43070, AT1G43140, AT1G43150, AT1G43180, AT1G43387, AT1G43575, AT1G43600, AT1G43630, AT1G43781, AT1G43785, AT1G43883, AT1G44050, AT1G44125, AT1G44608, AT1G44707, AT1G44790, AT1G44920, AT1G45110,
AT1G45170, AT1G45230, AT1G45242, AT1G45246, AT1G45403, AT1G46696, AT1G47410, AT1G47705, AT1G47830, AT1G48080, AT1G48090, AT1G48190, AT1G48220, AT1G48268, AT1G48280, AT1G48340, AT1G48360, AT1G48390, AT1G48530, AT1G48540, AT1G48570, AT1G48610, AT1G48730, AT1G48750, AT1G48840,
AT1G49032, AT1G49150, AT1G49230, AT1G49245, AT1G49730, AT1G49938, AT1G49990, AT1G50120, AT1G50140, AT1G50220, AT1G50280, AT1G50390, AT1G50580, AT1G50590, AT1G50930, AT1G50980, AT1G51000, AT1G51020, AT1G51055, AT1G51320, AT1G51330, AT1G51340, AT1G51430, AT1G51750, AT1G51850,
AT1G51860, AT1G51970, AT1G51980, AT1G52120, AT1G52343, AT1G52370, AT1G52380, AT1G52420, AT1G52470, AT1G52550, AT1G52560, AT1G52600, AT1G52630, AT1G52790, AT1G53035, AT1G53050, AT1G53180, AT1G53200, AT1G53350, AT1G53370, AT1G53450, AT1G53660, AT1G54050, AT1G54200, AT1G54500,
AT1G54530, AT1G54730, AT1G54850, AT1G54923, AT1G55090, AT1G55230, AT1G55365, AT1G55530, AT1G55535, AT1G55615, AT1G55840, AT1G55880, AT1G55915, AT1G56140, AT1G56150, AT1G56380, AT1G56415, AT1G56418, AT1G56500, AT1G56520, AT1G56620, AT1G56720, AT1G57860, AT1G58040, AT1G58090,
AT1G58170, AT1G58230, AT1G59453, AT1G59535, AT1G59550, AT1G59725, AT1G59850, AT1G59860, AT1G59910, AT1G60070, AT1G60150, AT1G60160, AT1G60180, AT1G60370, AT1G60590, AT1G60890, AT1G60970, AT1G61100, AT1G61240, AT1G61255, AT1G61690, AT1G61740, AT1G61840, AT1G61850, AT1G61860,
AT1G61890, AT1G61980, AT1G62010, AT1G62130, AT1G62305, AT1G62310, AT1G62420, AT1G62510, AT1G62600, AT1G62863, AT1G62950, AT1G62970, AT1G63210, AT1G63220, AT1G63350, AT1G63430, AT1G63660, AT1G64250, AT1G64255, AT1G64260, AT1G64510, AT1G64530, AT1G64870, AT1G65010, AT1G65090,
AT1G65120, AT1G65130, AT1G65150, AT1G65180, AT1G65230, AT1G65270, AT1G65280, AT1G65481, AT1G65570, AT1G65920, AT1G66080, AT1G66250, AT1G66310, AT1G66553, AT1G66940, AT1G67000, AT1G67035, AT1G67120, AT1G67300, AT1G67310, AT1G67360, AT1G67400, AT1G67460, AT1G67540, AT1G67590,
AT1G67626, AT1G67680, AT1G67792, AT1G67900, AT1G67920, AT1G67930, AT1G68040, AT1G68270, AT1G68360, AT1G68410, AT1G68585, AT1G68630, AT1G68710, AT1G68780, AT1G68905, AT1G69030, AT1G69060, AT1G69250, AT1G69360, AT1G69420, AT1G69430, AT1G69480, AT1G69860, AT1G70100, AT1G70130,
AT1G70180, AT1G70209, AT1G70250, AT1G70518, AT1G70780, AT1G70782, AT1G70950, AT1G71000, AT1G71360, AT1G71710, AT1G71950, AT1G72010, AT1G72020, AT1G72175, AT1G72430, AT1G72510, AT1G72540, AT1G72660, AT1G72810, AT1G72840, AT1G72880, AT1G72960, AT1G73020, AT1G73090, AT1G73210,
AT1G73320, AT1G73380, AT1G73390, AT1G73480, AT1G73860, AT1G73950, AT1G73970, AT1G74240, AT1G74510, AT1G74530, AT1G74770, AT1G75140, AT1G75166, AT1G75280, AT1G75340, AT1G75710, AT1G75760, AT1G75980, AT1G76240, AT1G76350, AT1G76370, AT1G76470, AT1G76590, AT1G76670, AT1G76840,
AT1G76940, AT1G77095, AT1G77145, AT1G77150, AT1G77160, AT1G77190, AT1G77250, AT1G77290, AT1G77460, AT1G77520, AT1G77530, AT1G77550, AT1G77580, AT1G77600, AT1G77640, AT1G77680, AT1G77750, AT1G77932, AT1G78010, AT1G78150, AT1G78310, AT1G78330, AT1G78400, AT1G78640, AT1G79020,
AT1G79060, AT1G79130, AT1G79160, AT1G79190, AT1G79390, AT1G79520, AT1G79570, AT1G79600, AT1G79640, AT1G79720, AT1G79740, AT1G79890, AT1G79950, AT1G80290, AT1G80400, AT1G80450, AT1G80470, AT1G80520, AT1G80780, AT1G80865, AT1G80880, AT2G01023, AT2G01031, AT2G01400, AT2G01410,
AT2G01440, AT2G01510, AT2G01600, AT2G01710, AT2G01810, AT2G01900, AT2G02160, AT2G02290, AT2G02330, AT2G02640, AT2G02750, AT2G02770, AT2G02780, AT2G02870, AT2G02880, AT2G02890, AT2G03140, AT2G03240, AT2G03250, AT2G03260, AT2G03360, AT2G03390, AT2G03565, AT2G03610, AT2G03667,
AT2G03690, AT2G03770, AT2G03955, AT2G04120, AT2G04135, AT2G04220, AT2G04230, AT2G04290, AT2G04305, AT2G04410, AT2G04675, AT2G04800, AT2G04840, AT2G05030, AT2G05310, AT2G05350, AT2G05360, AT2G05680, AT2G05810, AT2G05920, AT2G05950, AT2G06000, AT2G06020, AT2G06170, AT2G06230,
AT2G06270, AT2G06460, AT2G06822, AT2G06830, AT2G06845, AT2G06880, AT2G06902, AT2G06930, AT2G06960, AT2G07030, AT2G07070, AT2G07180, AT2G07220, AT2G07300, AT2G07310, AT2G07365, AT2G07510, AT2G07521, AT2G07530, AT2G07540, AT2G07550, AT2G07580, AT2G07650, AT2G07687, AT2G07788,
AT2G07791, AT2G09810, AT2G09920, AT2G09956, AT2G10030, AT2G10090, AT2G10420, AT2G10537, AT2G10660, AT2G10670, AT2G11180, AT2G11190, AT2G11830, AT2G12190, AT2G12380, AT2G12385, AT2G12408, AT2G12410, AT2G12557, AT2G12650, AT2G13116, AT2G13273, AT2G13280, AT2G13300, AT2G13363,
AT2G13542, AT2G13970, AT2G14160, AT2G14200, AT2G14220, AT2G14288, AT2G14290, AT2G14420, AT2G14692, AT2G14700, AT2G14835, AT2G14880, AT2G14900, AT2G15260, AT2G15270, AT2G15292, AT2G15320, AT2G15800, AT2G15840, AT2G15910, AT2G15930, AT2G16015, AT2G16210, AT2G16245, AT2G16385,
AT2G16460, AT2G16586, AT2G16760, AT2G16860, AT2G16895, AT2G16955, AT2G17030, AT2G17036, AT2G17070, AT2G17340, AT2G17530, AT2G17600, AT2G17680, AT2G18042, AT2G18162, AT2G18180, AT2G18190, AT2G18530, AT2G18720, AT2G18780, AT2G18820, AT2G18900, AT2G18917, AT2G18970, AT2G19130,
AT2G19160, AT2G19180, AT2G19230, AT2G19260, AT2G19280, AT2G19310, AT2G19460, AT2G19890, AT2G19910, AT2G20030, AT2G20080, AT2G20100, AT2G20142, AT2G20298, AT2G20330, AT2G20350, AT2G20362, AT2G20420, AT2G20470, AT2G20560, AT2G20650, AT2G20720, AT2G20940, AT2G21100, AT2G21130,
AT2G21195, AT2G21250, AT2G21380, AT2G21430, AT2G21510, AT2G21550, AT2G21690, AT2G21860, AT2G21980, AT2G22420, AT2G23090, AT2G23149, AT2G23360, AT2G23370, AT2G23450, AT2G23680, AT2G23830, AT2G23834, AT2G23860, AT2G23960, AT2G24080, AT2G24110, AT2G24130, AT2G24230, AT2G24340,
AT2G24360, AT2G24395, AT2G24513, AT2G24625, AT2G24680, AT2G24683, AT2G24690, AT2G24748, AT2G24755, AT2G25270, AT2G25320, AT2G25330, AT2G25355, AT2G25480, AT2G25482, AT2G25590, AT2G25640, AT2G25720, AT2G25760, AT2G25790, AT2G25830, AT2G25910, AT2G26110, AT2G26440, AT2G26680,
AT2G26850, AT2G26865, AT2G26920, AT2G27200, AT2G27360, AT2G27580, AT2G27610, AT2G27630, AT2G27740, AT2G28085, AT2G28200, AT2G28280, AT2G28330, AT2G28540, AT2G28690, AT2G28770, AT2G29020, AT2G29065, AT2G29070, AT2G29220, AT2G29620, AT2G29670, AT2G29820, AT2G30020, AT2G30310,
AT2G30480, AT2G30550, AT2G30615, AT2G31141, AT2G31240, AT2G31290, AT2G31560, AT2G31730, AT2G31820, AT2G31985, AT2G32090, AT2G32140, AT2G32240, AT2G32280, AT2G32630, AT2G32820, AT2G32910, AT2G33000, AT2G33160, AT2G33205, AT2G33220, AT2G33280, AT2G33350, AT2G33509, AT2G33640,
AT2G34040, AT2G34240, AT2G34250, AT2G34270, AT2G34300, AT2G34310, AT2G34340, AT2G34355, AT2G34370, AT2G34460, AT2G34670, AT2G34730, AT2G34890, AT2G34930, AT2G35155, AT2G35345, AT2G35410, AT2G35570, AT2G35585, AT2G35590, AT2G35658, AT2G35945, AT2G36090, AT2G36220, AT2G36355,
AT2G36370, AT2G36680, AT2G36730, AT2G36810, AT2G36854, AT2G36916, AT2G36940, AT2G37220, AT2G37370, AT2G37400, AT2G37420, AT2G37435, AT2G37440, AT2G37660, AT2G37800, AT2G37830, AT2G37840, AT2G37890, AT2G37900, AT2G38010, AT2G38450, AT2G38520, AT2G38600, AT2G38920, AT2G39100,
AT2G39110, AT2G39260, AT2G39420, AT2G39580, AT2G39690, AT2G39795, AT2G39855, AT2G39950, AT2G39980, AT2G40290, AT2G40400, AT2G40500, AT2G40560, AT2G40711, AT2G40765, AT2G41040, AT2G41160, AT2G41233, AT2G41415, AT2G41550, AT2G41620, AT2G41800, AT2G41820, AT2G42150, AT2G42290,
AT2G42395, AT2G42490, AT2G42550, AT2G42650, AT2G42860, AT2G42900, AT2G42950, AT2G43090, AT2G43120, AT2G43141, AT2G43160, AT2G43200, AT2G43220, AT2G43340, AT2G43450, AT2G43480, AT2G43500, AT2G43560, AT2G43630, AT2G43932, AT2G43960, AT2G44130, AT2G44290, AT2G44430, AT2G44600,
AT2G44670, AT2G44760, AT2G44770, AT2G44820, AT2G45010, AT2G45060, AT2G45180, AT2G45220, AT2G45290, AT2G45340, AT2G45380, AT2G45530, AT2G45590, AT2G45840, AT2G45920, AT2G46000, AT2G46300, AT2G46375, AT2G46520, AT2G46540, AT2G46550, AT2G46560, AT2G46600, AT2G46735, AT2G46787,
AT2G46915, AT2G47210, AT2G47360, AT2G47560, AT2G47630, AT2G47720, AT2G47740, AT2G47950, AT3G01060, AT3G01210, AT3G01319, AT3G01360, AT3G01380, AT3G01400, AT3G01560, AT3G01810, AT3G01860, AT3G02060, AT3G02200, AT3G02250, AT3G02480, AT3G02500, AT3G02840, AT3G03140, AT3G03150,
AT3G03400, AT3G03510, AT3G03550, AT3G03730, AT3G03790, AT3G03855, AT3G04050, AT3G04220, AT3G04480, AT3G04525, AT3G04550, AT3G04700, AT3G04820, AT3G04830, AT3G04850, AT3G04930, AT3G04960, AT3G04970, AT3G05152, AT3G05180, AT3G05327, AT3G05470, AT3G05640, AT3G05675, AT3G05760,
AT3G05835, AT3G05900, AT3G05937, AT3G05990, AT3G06220, AT3G06440, AT3G06530, AT3G06590, AT3G06620, AT3G06640, AT3G06840, AT3G07010, AT3G07030, AT3G07090, AT3G07115, AT3G07140, AT3G07150, AT3G07250, AT3G07340, AT3G07540, AT3G07700, AT3G07870, AT3G07890, AT3G08610, AT3G09010,
AT3G09020, AT3G09080, AT3G09310, AT3G09405, AT3G09440, AT3G09630, AT3G09670, AT3G10120, AT3G10240, AT3G10300, AT3G10310, AT3G10320, AT3G10350, AT3G10439, AT3G10440, AT3G10470, AT3G10790, AT3G10840, AT3G10930, AT3G10980, AT3G11070, AT3G11250, AT3G11490, AT3G11500, AT3G11600,
AT3G11690, AT3G11770, AT3G12050, AT3G12350, AT3G12420, AT3G12470, AT3G12510, AT3G12760, AT3G13020, AT3G13130, AT3G13226, AT3G13227, AT3G13310, AT3G13430, AT3G13510, AT3G13525, AT3G13610, AT3G13840, AT3G13900, AT3G13950, AT3G14200, AT3G14360, AT3G14410, AT3G14475, AT3G14780,
AT3G14890, AT3G14970, AT3G14981, AT3G15090, AT3G15115, AT3G15130, AT3G15420, AT3G15520, AT3G15530, AT3G15590, AT3G15604, AT3G15770, AT3G15780, AT3G15870, AT3G15909, AT3G15970, AT3G16175, AT3G16280, AT3G16565, AT3G16610, AT3G16840, AT3G17090, AT3G17110, AT3G17140, AT3G17340,
AT3G17350, AT3G17365, AT3G17715, AT3G17800, AT3G18020, AT3G18280, AT3G18310, AT3G18350, AT3G18580, AT3G18720, AT3G18773, AT3G18840, AT3G18870, AT3G18900, AT3G18940, AT3G19035, AT3G19120, AT3G19230, AT3G19274, AT3G19300, AT3G19370, AT3G19460, AT3G19500, AT3G19520, AT3G19550,
AT3G19610, AT3G19740, AT3G19780, AT3G19800, AT3G19850, AT3G19880, AT3G20015, AT3G20180, AT3G20650, AT3G20975, AT3G20990, AT3G21080, AT3G21100, AT3G21295, AT3G21340, AT3G21680, AT3G21810, AT3G22040, AT3G22090, AT3G22100, AT3G22133, AT3G22180, AT3G22260, AT3G22470, AT3G22910,
AT3G23310, AT3G23370, AT3G23420, AT3G23530, AT3G23633, AT3G23740, AT3G23770, AT3G23910, AT3G23970, AT3G24005, AT3G24093, AT3G24330, AT3G24490, AT3G24530, AT3G24740, AT3G24840, AT3G25013, AT3G25150, AT3G25430, AT3G25480, AT3G25597, AT3G25680, AT3G25750, AT3G26110, AT3G26130,
AT3G26235, AT3G26340, AT3G26445, AT3G26450, AT3G26510, AT3G26560, AT3G26775, AT3G26855, AT3G26890, AT3G27100, AT3G27150, AT3G27320, AT3G27473, AT3G27800, AT3G27870, AT3G27880, AT3G27930, AT3G28040, AT3G28153, AT3G28170, AT3G28350, AT3G28412, AT3G28450, AT3G28770, AT3G29110,
AT3G29130, AT3G29520, AT3G29550, AT3G29778, AT3G30122, AT3G30170, AT3G30540, AT3G30711, AT3G30712, AT3G30715, AT3G30719, AT3G30730, AT3G30768, AT3G30790, AT3G30814, AT3G30849, AT3G30867, AT3G30875, AT3G31430, AT3G31460, AT3G32047, AT3G32112, AT3G32385, AT3G32914, AT3G32930,
AT3G32964, AT3G32980, AT3G33055, AT3G33058, AT3G33065, AT3G33530, AT3G41979, AT3G42060, AT3G42150, AT3G42155, AT3G42179, AT3G42256, AT3G42300, AT3G42316, AT3G42390, AT3G42420, AT3G42550, AT3G42622, AT3G42700, AT3G42723, AT3G42835, AT3G43020, AT3G43128, AT3G43175, AT3G43220,
AT3G43280, AT3G43402, AT3G43433, AT3G43450, AT3G43540, AT3G43654, AT3G43740, AT3G43955, AT3G44050, AT3G44140, AT3G44190, AT3G44264, AT3G44430, AT3G44605, AT3G44690, AT3G44760, AT3G44820, AT3G45095, AT3G45110, AT3G45180, AT3G45220, AT3G45242, AT3G45430, AT3G45440, AT3G45500,
AT3G45530, AT3G45630, AT3G45680, AT3G45730, AT3G45740, AT3G45760, AT3G45810, AT3G45850, AT3G45851, AT3G46070, AT3G46206, AT3G46210, AT3G46360, AT3G46390, AT3G46410, AT3G46570, AT3G46585, AT3G46630, AT3G46650, AT3G46770, AT3G46860, AT3G46880, AT3G46911, AT3G47070, AT3G47110,
AT3G47140, AT3G47295, AT3G47543, AT3G48020, AT3G48120, AT3G48195, AT3G48220, AT3G48235, AT3G48240, AT3G48400, AT3G48480, AT3G48526, AT3G48550, AT3G48760, AT3G48810, AT3G48880, AT3G48900, AT3G49030, AT3G49055, AT3G49140, AT3G49160, AT3G49220, AT3G49340, AT3G49480, AT3G49520,
AT3G49630, AT3G49720, AT3G49925, AT3G49970, AT3G50210, AT3G50370, AT3G50376, AT3G50380, AT3G50560, AT3G50620, AT3G50780, AT3G50835, AT3G50845, AT3G51325, AT3G51540, AT3G51560, AT3G51670, AT3G51690, AT3G51760, AT3G51940, AT3G52250, AT3G52260, AT3G52302, AT3G52630, AT3G53040,
AT3G53100, AT3G53220, AT3G53235, AT3G53330, AT3G53550, AT3G53680, AT3G53740, AT3G53810, AT3G53830, AT3G53840, AT3G53910, AT3G53940, AT3G54160, AT3G54520, AT3G54550, AT3G54580, AT3G54880, AT3G55050, AT3G55080, AT3G55240, AT3G55573, AT3G55605, AT3G55780, AT3G55795, AT3G55840,
AT3G55900, AT3G56230, AT3G56360, AT3G56480, AT3G56500, AT3G56590, AT3G56740, AT3G57120, AT3G57210, AT3G57340, AT3G57350, AT3G57380, AT3G57680, AT3G57700, AT3G57810, AT3G57880, AT3G58060, AT3G58140, AT3G58193, AT3G58450, AT3G58540, AT3G58590, AT3G58660, AT3G58820, AT3G59070,
AT3G59180, AT3G59230, AT3G59310, AT3G59350, AT3G59430, AT3G59800, AT3G59940, AT3G59980, AT3G60070, AT3G60110, AT3G60180, AT3G60210, AT3G60245, AT3G60310, AT3G60380, AT3G60590, AT3G60610, AT3G60660, AT3G60710, AT3G60990, AT3G61020, AT3G61111, AT3G61390, AT3G61700, AT3G61810,
AT3G61920, AT3G61950, AT3G62010, AT3G62140, AT3G62260, AT3G62270, AT3G62529, AT3G62590, AT3G62725, AT3G62900, AT3G62988, AT3G66652, AT4G00670, AT4G00940, AT4G00990, AT4G01020, AT4G01230, AT4G01240, AT4G01310, AT4G01400, AT4G01460, AT4G01570, AT4G01600, AT4G01735, AT4G01925,
AT4G02100, AT4G02140, AT4G02220, AT4G02340, AT4G02370, AT4G02425, AT4G02480, AT4G02655, AT4G02660, AT4G02740, AT4G02920, AT4G03063, AT4G03120, AT4G03230, AT4G03250, AT4G03305, AT4G03565, AT4G03570, AT4G04150, AT4G04480, AT4G04545, AT4G04580, AT4G04600, AT4G04614, AT4G04692,
AT4G04980, AT4G05140, AT4G05160, AT4G05240, AT4G05360, AT4G05430, AT4G05470, AT4G05620, AT4G05632, AT4G06487, AT4G06551, AT4G06571, AT4G06619, AT4G06637, AT4G06646, AT4G06700, AT4G06701, AT4G07031, AT4G07330, AT4G07334, AT4G07452, AT4G07460, AT4G07583, AT4G07740, AT4G07825,
AT4G07856, AT4G07917, AT4G07938, AT4G08033, AT4G08072, AT4G08099, AT4G08107, AT4G08130, AT4G08145, AT4G08151, AT4G08230, AT4G08262, AT4G08263, AT4G08267, AT4G08275, AT4G08280, AT4G08340, AT4G08555, AT4G08593, AT4G08790, AT4G08800, AT4G08872, AT4G08910, AT4G08960, AT4G08990,
AT4G09040, AT4G09090, AT4G09530, AT4G09640, AT4G09700, AT4G09870, AT4G09890, AT4G10000, AT4G10110, AT4G10130, AT4G10170, AT4G10330, AT4G10480, AT4G10860, AT4G10890, AT4G10940, AT4G11160, AT4G11175, AT4G11211, AT4G11270, AT4G11300, AT4G11355, AT4G11400, AT4G11560, AT4G11911,
AT4G11940, AT4G12005, AT4G12010, AT4G12160, AT4G12240, AT4G12290, AT4G12410, AT4G12450, AT4G12530, AT4G12580, AT4G12900, AT4G12915, AT4G13070, AT4G13266, AT4G13455, AT4G13470, AT4G13490, AT4G13550, AT4G13580, AT4G13620, AT4G13710, AT4G13760, AT4G13965, AT4G13968, AT4G14060
